# ZNF143 (zinc finger protein 143)

Organism: Homo sapiens
Source: ChEA3 tissue library, hematopoietic
Content: genes co-expressed with the factor in samples of this tissue

Co-expressed genes (300):
SS18L2P1, NAALAD2, RP11-388M20.7, EEF1DP6, CTD-2377D24.2, ZNF845, C1orf216, CTAGE12P, RPRD1A, RP11-956J14.2, ITGA9, RPL18AP14, LDHBP3, MTCYBP19, AC007790.4, EFL1P1, AC005588.2, RP11-452G18.1, RP11-254B13.4, HNRNPA1P1, NBPF8, UQCRHP2, RPL5P32, RP11-3D23.1, RP4-785G19.2,
REREP2Y, RPL36AP39, DEFB105B, SAMD11P1, F8A2, QRFP, SEPTIN7P8, CCP110, EIF4BP8, CLCN3, ATP5PBP6, ZDHHC23, PLGLB2, CTAGE1, RPL12P40, ARHGAP12, GSTA4, RPL23AP64, UBAC2, RPL8P2, RP11-196I18.3, RP4-725G10.3, FMO6P, RP11-296P7.4, RPL10P3,
NHEJ1, ZNF75BP, FARP2, TUBA4B, FBXO8, RP11-454H13.1, RPL12P25, PTPN12, NR1D2, RPS4XP3, RPL12P15, RP11-356O22.4, THAP11, FKBP14, TMPRSS6, CERS6, LAP3P2, CTA-313A17.3, AC010904.1, CAMK2N2, RP11-2P2.1, SAMD11, TMEM156, RP13-395E19.4, CTAGE11P,
RP13-512J5.1, TGFBR1, TAFA2, RBAK, CYCSP38, FTH1P12, NPM1P31, RP11-475I24.7, RCHY1, AC110602.1, UBE2NL, SEPTIN7P7, H2AZP1, CEACAM21, RPL3P10, RPSAP3, PPP1R11P2, TPT1P5, HNRNPA1P42, RBBP4P1, DNAJC19P5, PCDHB14, RP3-509I19.1, AC005795.1, MAGOH2P,
C2orf76, RPS20P10, CCDC42, RBPJ, SPDYE2B, RPL4P3, TTC3P1, WDR70, TRBV23-1, RPS4XP21, CTAGE7P, LTAP1, RPL7P2, ANXA9, HNRNPA3P10, TMSB10P1, RPL30P4, FTH1P1, DAP, RPL23AP6, HSP90AA6P, NPM1P35, FRG1FP, FRG1GP, CTC-512J14.7,
HNRNPA1P21, PUDP, AC004019.10, NOC2LP1, HNRNPA1P4, CTD-3092A11.1, THAP12P2, SNRPEP2, RP11-941H19.2, USP9YP21, RPS3AP4, MED6, ST13P19, SPP1, AL139333.1, TPR, EEF1GP5, ATXN7L3B, DPH3P1, RP11-460N20.7, ZIK1, SPATC1, RPL29P19, RP11-548K12.6, PGDP1,
ZNF404, BCAS3, PRMT6, HNRNPA1P63, NPM1P39, FRG1EP, BCAN, PRKD3, UPF3AP1, RP11-2G1.2, RP11-96O20.4, TUBA4A, MOB3C, COQ6, RPL19P1, HNRNPA1P28, OR6R1P, PRPS1L1, LSG1, RPL7P15, PAXX, HMGN2P13, KCNE2, RP11-613H2.2, NPM1P9,
RPS27P15, CALY, GBP6, HNRNPA1P30, RPL5P18, TSPYL5, CHMP3, RP11-367O10.1, AC016753.1, RP11-112J1.1, AP000857.2, RP11-439M15.1, ING4, RP11-83J16.1, AC015849.14, MKRN4P, SS18L2, ADAR, RP11-248E9.7, MSRB1P1, DCTN2, AC078899.1, CYP26B1, MAGOH3P, RPSAP14,
PDE1A, AC004980.9, RPS2P1, HMGB1P45, MLH3, TPRX1, RP11-112N19.2, AC013399.3, PGK2, AL592183.1, ZNF652, FRG1DP, MTND2P16, RP11-668G10.2, RP1-140K8.2, PGM5, RARRES2P1, EFCAB13, CTD-2158P22.1, RP11-346D6.4, GUSBP5, CTD-2063L20.1, TPT1P9, CCT4P2, PIPSL,
CIB2, CCT6B, RPL7P19, RPL21P127, USP34, SCOC, GIMAP2, RPSAP61, STK10, DORIP1, CT47B1, MED14P1, DPY19L1P1, CSDE1, ANKHD1, GABARAPL2, RP11-42O15.2, RP11-6B6.3, ARSF, PCK1, RP11-895M11.2, OR2T4, ZNF14, RP11-516A11.1, AC004074.4,
RP11-413E6.11, RP11-414C16.1, AC073264.10, IRF5, PLAAT4, NPM1P18, USP11, CNTN5, RP13-347D8.7, CFL1P7, RPL27AP5, CTB-79E8.3, MIA2, SPATA1, CLUHP10, PYGO2, HBEGF, MICE, RPS3AP29, CTB-85P21.1, DUSP19, BPIFA4P, CSNK1A1, PCNP, RPL21P116,
RPL29P12, SEMA5B, CFAP53, RP1-321E8.4, ACKR1, RP11-242D8.3, MIF4GD, PMS2P9, AC138645.1, ZNF174, TMEM126A, AC079922.2, EEF1A1P22, TMEM222, CYP7A1, RP11-421N8.1, RPS18P6, RP11-57B24.1, SLU7, NAALADL1, RP11-525E9.1, PEX14, RP11-49K24.6, HMGN2P15, TCEA1P4
